# RAVE complex

Organism: Arabidopsis thaliana
Source: Gene Ontology annotations
Aspect: cellular component
Evidence codes: IBA biological aspect of ancestor

A multisubunit complex that in Saccharomyces is composed of three subunits, Rav1p, Rav2p and Skp1p. Acts transiently to catalyze assembly of cytoplasmic V1, with membrane embedded V0 to form the V-ATPase holoenzyme.

Genes annotated directly (1):
- AT2G46560 (transducin family protein / WD-40 repeat family protein): part of, IBA

Identifier: GO:0043291
Parent terms: is a protein-containing complex; part of cytoplasm
